Organism: Homo sapiens
Source: miEAA, miRTarBase mature

microRNAs (19):
- hsa-miR-1181
- hsa-miR-122-5p
- hsa-miR-126-3p
- hsa-miR-128-3p
- hsa-miR-140-5p
- hsa-miR-145-5p
- hsa-miR-146a-5p
- hsa-miR-21-5p
- hsa-miR-340-5p
- hsa-miR-34a-5p
- hsa-miR-34b-3p
- hsa-miR-34c-5p
- hsa-miR-371a-5p
- hsa-miR-375-3p
- hsa-miR-429
- hsa-miR-450b-5p
- hsa-miR-522-3p
- hsa-miR-625-5p
- hsa-miR-638

microRNA set: SOX2
